Organism: Rattus norvegicus
Source: Alliance of Genome Resources disease annotations
Evidence codes: IEA electronic annotation

Associated genes (1):
- Rbbp8 (RB binding protein 8, endonuclease): implicated via orthology, IEA based on RBBP8 (Hsa)

Disease: Seckel syndrome 2
A Seckel syndrome characterized by growth retardation, microcephaly with impaired intellectual development, and a characteristic facial appearance that has material basis in homozygous mutation in the RBBP8 gene on chromosome 18q11.
Identifier: DOID:0070013
Synonyms: bird-headed dwarfism 2; microcephalic primordial dwarfism 2; SCKL2; Seckel-type dwarfism 2
Parent terms: is a Seckel syndrome; is a microcephaly; is a Dwarfism
